# H3K9me3_CH12.LX_mm9_2

Organism: Mus musculus (genes given as human orthologs)
Source: Harmonizome dataset ENCODE Histone Modification Site Profiles
Set type: histone modification site profile
Association: gene-histone modification site profile associations by modification of histone near gene in cell line
Measurement: histone DNA-binding by ChIP-seq

Genes (1850):
FHDC1, FRAT1, CADPS2, REG1A, PROK2, TMEM229A, SNAP25, FBXO27, CACHD1, PPP1R3D, PM20D2, FOXQ1, GPAT2, LRRC7, TREH, PCBP3, LINGO2, TRIM67, SPRR2G, PATJ, GALNT13, PLEKHG4, GRTP1, FLT1, CMTM4,
RIOX2, PLEKHG1, H1-10, SYCN, CIB2, FOXP2, SLC38A4, ASXL3, QTRT2, LMX1A, NOVA1, LRRC10B, TSNAX, EPN2, MDGA2, NUDT12, OPLAH, SEMA3A, BRME1, GABBR2, TNFSF10, KBTBD12, C11orf16, IHH, RPH3A,
HMX1, MIR326, OR5D14, KLF3, LOC100129520, KIT, DMRTA1, EMILIN3, AIRN, KCNB1, C5orf15, ADRB1, ASIC1, SEZ6L2, ZFPM2, HVCN1, MAFA, PDHA2, ESRP1, BCL2L14, RORB, MMP16, SGK2, LEF1, EYA2,
LRRFIP1, ZNF536, ZFHX4, PDE4A, GRID2, C1QL4, AJM1, CELSR3, DCAF12L2, OR56B1, GALNTL6, ZFP2, CD37, TAPBP, KIF26B, LRATD1, CLMB, CLSTN2, NGFR, LRRC4C, MIR876, EN2, HOXC11, RIMS2, GIMAP6,
BARX2, CDK5R2, STAC, RFLNA, JAG1, LRFN5, CPEB1, GRM4, ANKRD12, ACOT6, DYNLL2, IGFBP1, FSTL4, GPC5, RUNDC3A, PCDHGB5, MYO1B, KCTD1, GSG1, CNNM1, CYP39A1, CHST2, SDK1, PCDHGA5, LRCH2,
OR10AD1, SOX1, EEF1D, RHPN2, ZHX2, EPHB3, VSX2, HSPA1L, LMCD1, OR5AR1, ZNF385B, SKOR2, DCC, RUNDC3B, DLX2, SLC5A12, DLGAP4, RUNX2, NEURL1, CHCHD2, FAM135A, CNBD2, MACROH2A2, POPDC3, SEMA3D,
MIR873, INHA, SMAD6, LHX8, KRTAP4-9, ANKEF1, WNT7B, KCNC4, ANKRD34A, TMEM270, ZIC2, LCMT2, AMER2, PAK5, PCDH1, ZBTB22, GOLIM4, CADPS, BGLAP, HS6ST3, FGF18, DBX1, DOK6, IGFBP4, SACK1F,
KDM2A, ALK, MFHAS1, NRBP2, ANK1, GP1BB, MPPED1, RASGRF1, CIART, KSR1, PPFIA2, PNPLA1, TGFB2, SMAD1, STAC2, EPHA7, VSTM2B, CD300LB, RAB34, IRAK3, PITX3, LRRTM4, ADAMTS20, NIT1, NES,
MEGF11, COL13A1, MAPT, IMP3, IGF2R, NEXMIF, PRPH, CBLN1, BTBD3, NAPSA, SOHLH2, TRNP1, M1AP, FLT4, NPTX1, APIP, ERBB4, DSE, NRXN1, RAB37, CCDC159, WRAP73, DMRT2, MAFB, SUMO3,
ZNF423, SAMD5, C7orf57, DPF1, B4GALNT4, GSC, IRS1, TPBGL, NKX2-4, MIR615, GABRG1, FZD8, WT1, SLC22A13, TANC1, SYT10, SLIT3, SP5, CYP46A1, C3orf70, SNX18, GNAI1, HRK, CRIP2, TESMIN,
CNTNAP2, RNF130, CYP7B1, OR5M8, TMEM150A, HTR6, VGF, CARD14, SACK1H, DTX4, ZNF521, GAL3ST1, PLEKHM1, NEO1, DLGAP3, TBX18, WLS, BMPER, DTD2, ADARB1, KRTAP19-4, VANGL1, HOXC5, KRTAP20-2, DPYSL5,
PDE10A, TBX21, PCDHA3, LRG1, MYO5B, NF2, PRDM12, OLIG1, PTGDR2, SLC32A1, FOXA2, GRM6, NEFL, MAGEB2, CHST8, BBOX1, EXOC7, POU3F3, EVC2, NPR3, CHODL, PCDH15, OR5M10, BASP1, STAG3,
GLI3, RBFOX3, HGF, CHL1, CGAS, IGF2BP2, CHD5, TNFAIP2, PTPN3, ADGRL3, TPBG, SLC9A2, OR4D6, SLC29A4, ARL6, SFRP1, NUCB1, MACROD2, PDGFRA, SV2C, HDGFL3, RDH16, FEZF1, C6orf141, TULP2,
AADACL3, RPH3AL, HOXB9, PAWR, TRABD2B, DIRAS2, PCDHGC3, KRTAP10-7, COLEC12, GATA6, COL4A2, FJX1, ZIC3, FOXC2, GABRA4, PLXDC2, C2CD4B, SNX7, KIF3A, RASEF, EPHA2, SLC24A2, PEG10, SNCB, WHRN,
PCBP2, CLCN4, SIDT1, NBL1, KCNQ1, CYP1B1, KRTAP4-2, KLF5, FZD1, FMN2, FOXD1, RNF145, PCDHA4, ADAMTS3, SUSD1, ACOT4, SLC35D3, OGFOD3, LSR, CD63, TBC1D30, HTATIP2, FAM184A, MYF5, SYK,
MKRN3, SGSM1, NAIF1, NKX3-2, NOG, LURAP1L, MYOD1, POM121L12, RIN3, POU4F2, SPRR1B, SPP2, C1orf87, CCR6, FNDC10, ADAMTS19, GPR25, C11orf96, C1QL1, PTF1A, CYP2R1, KCNK13, PCDH8, ESRP2, SOX8,
WNT3, GAS2, CDH18, ZBTB16, ANKRD34B, LBX1, PCDHA6, KCNC1, ALDH1A2, BHLHE22, CEBPA, FBXL7, FHOD3, HOXA6, NOTUM, ADRB3, PLS3, RNF187, AP1B1, PTPRD, FRAT2, OVOL2, CAMK2N1, HYKK, A4GALT,
ACTL6B, PTGER3, WNT8B, NECTIN3, IFNE, SLC36A3, IGF2-AS, PRKD1, PRRG1, MIR196B, FGFR1, FEZF2, ZNF503, MARCHF11, SCN8A, MIR99A, MIAT, HCN2, PTPRK, FOXB1, MIR203A, PCDHGB2, KCNK2, POU4F1, KCNQ3,
XK, GRAMD4, ANKRD27, FMN1, ST6GAL2, RPS4Y2, CTNNA1, RAP1GDS1, MEIS1, ARHGAP42, BIK, STMN2, NOX4, KCNA4, NDST4, HS3ST3B1, IGFBP7, FAM78B, DHX16, TMEM121, SULF2, FOXE1, TMPRSS15, CRY2, ADCY5,
TDH, ILDR1, IRX4, GALNT10, C8B, PNMA2, XKR7, ABHD15, HNRNPA1L2, TCF7L2, PRH1, PABPC5, NEFM, BMP7, RANBP17, MEPCE, BEST1, GCAT, BOLA1, PTPRS, ELAVL2, NWD1, JAKMIP3, RILP, ATR,
SERPINA3, KIF13A, PCDH9, PCDHA7, FZD5, POU3F1, NRG1, SPOUT1, ARHGAP22, TCP11, FBXL21P, BAHCC1, KCNJ3, C3orf80, YBX2, SYDE2, OR5T2, RNF220, CDX1, OR5J2, GPRC5C, KRTAP13-2, KLC3, ACE3P, SOX18,
MAOA, PGR, NEFH, KLHL1, CNDP1, EFNA5, GALNT4, REG1B, DEUP1, MAB21L1, GRM7, TRAM1L1, HAPLN2, MIR10B, INA, ADRA1A, SYNM, CAVIN1, NCAPG2, FANCF, SPATA21, HDDC3, KRTAP21-1, NPTXR, SDK2,
CD40, SUSD3, MIR132, CNTLN, RPL22, SHANK3, GABRA2, ZNF462, MIR103A1, SH3GL3, HOXB2, FIGN, ARHGAP29, KRTAP1-3, SEZ6, HOXA9, DOP1B, GOT2, ARL4C, TMPRSS9, RAB3C, MAP3K21, BOLL, MAP1LC3A, KIF26A,
SEMA5B, EBF2, ABCG2, P2RY1, WDFY3, LMO3, GPR62, IQCF6, LRRIQ1, PLXNB2, PABPC4L, KCTD17, MME, UTF1, PRDM6, CELSR2, RNF135, HRC, PDGFB, TP73, FAM20C, ABHD8, FOXA1, FAT4, KIF21A,
USP13, MYO10, CACNA1H, EFNB2, DLL4, OR8H1, BCL2L11, SRXN1, KCNK9, RFFL, INSM1, UGGT2, TRIM47, SLC6A15, FEV, HENMT1, IGF1R, ENPP3, TMPRSS12, KIF14, MUC4, SLC35F1, HSF5, RNF215, CYP2J2,
GALNT16, TMBIM1, PCDH11X, PCDH20, KCNJ4, SPEM2, OR6F1, CLIC6, SLC4A4, HTR1B, TJP1, DSP, DLX1, SPATS2L, SPRR2B, SNURF, ADGRL4, PCDHGB4, STK32A, CACNB3, SPRR1A, SSTR1, RIMBP3, KCNA3, OCLN,
SMTNL2, SP9, FGF4, DOCK5, ZRSR2P1, ZFAND2A, ADGRB3, KCTD8, PAX3, SSR1, OR5AS1, TRPC1, NKTR, VAV3, CSRP2, SPTBN2, SCAF4, ADRA2A, SGPP2, NT5C2, LENEP, TRIM54, ONECUT1, LMOD1, CACNA1A,
ANKRD9, GLRA3, NELL1, JAG2, TCERG1L, CIMAP1B, ADCY1, COMP, RTN4RL1, ZFYVE28, UST, FOXC1, PTCHD3, ZMYND15, NPR1, CYP21A2, CKB, NLGN1, GP5, OASL, CDX2, NRIP1, EGR2, EGR1, SLC17A6,
BMP8B, SHROOM1, BICC1, PAX2, LPAR3, TMEM248, CHRNG, UGT8, IRS2, TUBA3E, FOXRED2, DDAH1, SGCE, TAF7L, MIR708, OXTR, HOXA7, CA2, PPP1R13L, FGF8, TSPAN11, PTCHD4, KRTAP22-2, PCDH10, SOX11,
SPDEF, DSCAM, EPHA6, RTN4RL2, NTN1, TRPM4, TSC22D1, EDIL3, RBFOX1, SEL1L3, LHX5, BRSK2, PGLYRP3, AQP6, SLC18A3, MED12L, YPEL1, SOWAHA, P3H2, FOXE3, SALL3, RCAN2, ZBTB46, HNF1B, HOXC9,
ADRB2, SHISA6, COCH, BHLHE23, GFRA1, WNT9A, KCNJ10, NEUROG2, NPAS3, ZNRF3, CDH9, TENM4, EPPK1, SCN1A, CARD10, B4GALNT1, PROX1, RAB11FIP3, SLC30A3, ZNF280D, ZNF764, PRSS12, SNED1, RASSF9, HMX3,
C2CD4D, SYCP1, LRRC4, DACH1, DDIT4L, SPHK1, TMEM47, HNRNPK, NTRK3, SLC5A5, GRIN3A, ATOH1, MNX1, CHRNA7, DLX4, ISM1, PFDN2, HSH2D, MAGEB17, LRATD2, NCOA4, SALL1, HCN1, VAT1L, RASA4,
OR4C15, DMWD, LEMD1, CNR1, PRICKLE1, ADCY6, GRIN2B, KLF4, IGF2, ADAM12, MSX1, PITX1, PRR18, TFAP2C, TRHDE, GPR31, RGMA, MAP3K6, CC2D1A, ACTG1, GPR135, MIR9-3, PROCA1, LMO1, FZD6,
ZFP36L2, CTTNBP2, NOTCH4, MIR212, PROP1, GJC1, GCNT4, FGFRL1, MLXIPL, DSEL, FOXD4, LHX4, ADAMTS2, IL7, MATN1, GBX1, GCHFR, FOXO3, SDC1, CEP290, CFAP107, USP53, CTTN, HOXA13, MAML2,
FBLL1, PIGZ, NRG2, ITGB2, PIK3R6, CRLF2, WNT7A, DPP10, NPAS1, AFDN, LSAMP, ANKS6, KIF3C, RET, GUCA1B, POU3F4, GATA2, OR4A5, MIR137, TGFBR3, COL4A1, UHRF2, HCST, ADAMTSL1, CDH8,
FGFR2, MKX, SPRR2E, NELL2, SLC8A1, KCNV1, FRMPD1, DOC2B, ADCYAP1, LYZL4, PDXP, CLGN, TMEM102, VWC2, DRGX, TIMD4, EPAS1, TBC1D9, USP43, CABLES1, PIK3IP1, MYRIP, DMRT3, TBX1, ZNF616,
HTR7, ASCL1, ZNF704, OCSTAMP, PANX2, ACOT1, DAZL, B4GALNT3, AFF2, SNORD37, TMEM108, SLC12A5, RGS7BP, HS3ST3A1, UNCX, PRR23A, ADRA1D, EPHA8, KRTAP12-2, SNAP91, EFS, SEPTIN14, EIF5A2, RAB11FIP4, HOXA4,
IRGC, ZIM3, SLC25A27, MYF6, RBM24, ABTB3, RABEP2, MMP17, KLF2, CCT6B, IGSF21, NMRAL1, PCLO, WDR35, IFNA6, FAM241B, EVL, LAMP5, SLC44A5, POPDC1, ZNF445, MTUS1, NTNG1, CCL26, GPR142,
PLAAT1, BEAN1, PCSK6, VAX1, AP5Z1, B4GALNT2, ARHGEF7, OR5V1, SPATA22, KLRG2, ZBTB40, WNT1, CXCL12, PCDHA5, CLDN16, ASB2, VAMP3, LRP11, AK5, PROB1, NRTN, ANO3, MAGEB16, EPHB2, EVX2,
DLX3, SSPN, TUSC1, HOXC13, RAC3, FSTL5, BCCIP, TEAD1, AKAIN1, EEF2, PAX9, RIMKLB, IGF2BP1, OR5T3, TMEFF2, ADCY3, SLC16A11, KIRREL3, ADAMTS5, PCDHB9, DHX40, SPNS2, LORICRIN, CDC50B, ST8SIA2,
FREM2, APBB2, REG3G, PDIA5, HOXA5, OR4A16, FOXG1, SRGAP1, TMEM52, HOOK1, IZUMO1, TOM1L1, EN1, RBMXL2, PROSER2, CD300LG, ZCCHC14, CRMP1, WBP2NL, WFDC12, USH1G, NDNF, SOWAHB, GBE1, MLLT1,
NAGS, IGDCC4, SULT2A1, MATK, PCDHB6, PPP1R26, LY6G6C, SIM2, C14orf39, HRH3, CACNG4, IRF2BP1, C4B, IMPACT, CHAF1B, LHFPL5, CXCL16, ZAR1, RIPOR2, HOXD1, ZNF14, UNC5B, SOX4, TRIM17, CDH11,
CTIF, ATF7IP2, MEIOC, CPT1A, IER5L, OR5M3, RASD2, SLC16A3, RUNX1T1, WNT3A, DRD5, SHISA9, NSG1, PCDHAC1, MAN1C1, PCDHB1, EPOP, WSB1, GDI2, KCNN3, KCNA6, GNAS, PYY, CBLN2, CLDN14,
GABRD, TLK2, NETO1, TMEM178A, PCDHB5, AMOT, CPNE8, C8orf48, SH3PXD2A, PLEKHA1, STPG2, AR, KCNJ6, EOMES, TMTC1, SH3BGRL2, APLP1, SOX12, SERTAD4, SLC8B1, KRTAP4-4, SGO2, SLC9A9, DACT1, GJD3,
CDH2, KRTAP12-1, TMEM220, PPARGC1A, HSPA1B, ANKRD33, LTBP2, CCDC191, FAM171A2, HS3ST5, MYOM2, FAM43B, RYR2, DISC1, MAGI2, SLCO5A1, LGI2, CDKN1C, GAB1, RBPMS2, ADAP2, FIGNL2, SELENON, SYNDIG1, VLDLR,
CSRNP3, GCGR, ZNRF4, ZC2HC1A, SYPL2, FGFR3, RHBDF1, NFIX, JPH3, CYP26A1, NTAN1, GPR4, FLI1, ZIC5, PHRF1, PDCD7, PDE5A, GAD2, KPNA1, PFN4, CLDN5, KIAA0513, FOLH1, FBN1, TOLLIP,
COPS7A, ENPP7, SOX3, BARHL2, UBR5, FGF11, DLK2, TRPV2, SEC22A, DMRT1, ZSCAN18, IDE, B4GALT4, PKIA, MEGF6, SH2D4A, SCAND1, CHSY3, CTNNA2, RPS6KA5, KRTAP4-8, NRARP, TNNC2, TIGD5, TFAP2A,
PCDHA1, TRPV4, SYT9, SPMIP4, PPP1R1B, PPP2R2C, ELFN1, PINLYP, COL11A1, TNFRSF25, DENND2A, SLAMF9, PCDHGA12, CASS4, HOXB7, HEATR5A, RASSF10, SFRP5, DGLUCY, RTBDN, NKX6-2, RXFP2, LFNG, CTDSPL, SEMA6A,
H2BC27P, OBSL1, MYH6, PLD4, PCDHB8, UGT1A1, CACNA2D3, LYPD6B, RASSF5, TNXB, CTRB1, MANEAL, ZBTB12, EID2, DUOX2, ID1, RTN4R, ATE1, EPB41L4A, FAM228B, SLITRK2, DNAI2, MMRN1, NEUROG1, EPHA5,
DNAH9, KDELR3, ZC3H11D, NAP1L3, GPC6, GRID1, CIMIP7, KCNG2, TYMP, OR5D18, UIMC1, CEBPB, KRT6B, CDC14B, GPR27, DGKE, PARD3, PAX1, PCDH7, KCNIP4, HERPUD1, NSD1, PKIB, SCRT1, MARVELD3,
COL2A1, EIF2B5, ONECUT2, SPRR3, JAM3, PHYHIP, PAQR9, KLHL29, CEBPD, LDOC1, KRTAP1-4, TMEM114, TGFA, CCNA1, SNORA68, SLC2A2, PCDHA2, EMX1, PITX2, KBTBD6, XKR6, MIR128-2, SNX22, ESRRG, CASKIN1,
REST, RETNLB, TCP10L3, FSHB, TLE2, BRINP3, NWD2, MRM1, MDGA1, DPEP3, KRT18, ITGB4, CLDN4, SLC25A19, SLITRK5, PCDHB15, MAP7, AJUBA, CSF2RBP1, GSTT4, LIMCH1, CSTA, TEAD4, PCDHB4, TRIO,
ZNF488, C2orf72, ZNF471, KRTAP4-6, EMX2OS, BAIAP2L1, SLC43A1, MAML3, CAMK1D, LYZL6, DUSP4, MIR9-1, CACNA2D1, NLRP5, PROX2, PELI2, TRIL, GPR150, SCN1B, PPARG, ENOX1, CACNA2D2, FST, TEX101, LRFN3,
SUN3, NRG3, VASH2, SPRR4, ZBTB42, IFNA13, GUCY2EP, TRDN, N4BP3, APBA2, NR2E1, DIPK2A, NXPH1, TCF7L1, C1QL2, NCAM2, PRAMEF12, ODF2, DLX6, CTXN2, GSC2, PCDHGB3, TLCD4, OVOL1, PTPRF,
VIPR1, RDH5, COL26A1, UBE2U, PARP12, KLF14, HAND2, TWIST2, SCAP, MEP1A, PRDM11, SOCS3, OSBP2, NDN, C8orf34, GALNT3, PRSS55, FAM187B, TMCC3, WASF3, KCNA7, TPSB2, UNC13B, WNT4, TRIM71,
FCRL5, EVA1C, TCFL5, ZNF250, ATP9A, PREX2, CCDC184, NKX2-5, KRTAP9-1, LIM2, HTR1A, PNMA8B, HPGD, CCSER1, SCAMP5, PRODH2, FOXD2, NPTX2, KCNN2, HUNK, NR2F1, BMP6, CDH12, FSIP1, ZNF623,
KRTAP9-9, PTPRU, PTPDC1, TBX2, GPR37, ALX1, OR8J3, SMARCD3, FBN2, JMJD1C, ADAM22, YAP1, SPAG6, POU3F2, TACSTD2, ANKRD66, CRISP2, ADCY8, SIM1, CLDN7, GAD1, TTC21B, HOXD10, FNDC3B, SNU13,
CATSPERG, EGR4, ATP5MC2, GALR3, ZNF707, TNFRSF21, HID1, ASPHD1, PCDHAC2, NOL4, FOXI3, ONECUT3, EGR3, PRKCZ, SCARF2, RMI1, RPL10L, CNTNAP5, GRIP1, OR8K1, SSH1, MMP15, MS4A18, HOXD9, VWA5B1,
GPR171, PGBDF, RNF217, CREG2, MYEF2, DMC1, CACNA1B, ATG4C, OR5D16, LRRC20, UGP2, ANKRD63, TMEM200B, OSR2, PIAS2, HS3ST2, SYS1, KCNS3, FNIP2, KCNS2, TCAM1P, MAPK4, SOBP, ATF3, ANKRD36,
SPSB4, PTPN13, GRB10, TAS2R31, TLX2, TRIM63, SOX30, TWIST1, MIR382, KRTAP4-7, SMIM17, MYCN, COLGALT2, GPATCH1, FAM78A, CDH1, KRT32, SEC24C, ACOT11, CAMK2N2, LIN28A, PDK1, SRRT, CABP7, HTRA4,
TRIM52, PCDHGB6, TTC34, MLLT3, CLVS2, KL, ADCY9, LAPTM4B, PCDHA8, RGS9BP, BICDL2, CCDC69, CDH22, IQSEC3, TMEM132B, TMEM121B, MAP3K9, PPL, MIGA2, RPRM, PWP1, ROR2, OR8U1, GIPR, PCDHGA11,
LHX2, TNIP1, PTPRN2, AQP5, OBSCN, ALOX12P2, AMOTL2, KBTBD7, ITGB5, HMGA1, ARHGEF17, PDHX, SGMS1, DLGAP2, LAD1, CHAT, TRPS1, PRKD3, MAP10, SPOP, GRHL2, GLIS1, NXPH3, TESC, ASB6,
ZNF641, CCDC177, FOXB2, SPOCK3, CCDC141, ADGRB2, ENDOG, FIBIN, NAV3, HOMER2, SEC14L1, RADIL, UROS, LUZP2, TLL1, CYP3A5, NTRK1, PCDHB11, FOXF1, PCDHB7, GPC2, HSPA1A, CNTN6, CXADR, ANKRD55,
ALOX12, PYGO1, WNK2, UBQLN2, CASZ1, ILKAP, TDRD9, GALNT6, DUOXA2, F2RL1, PKD2, ASCL2, CTBP2, TMEM185B, GRIN2D, TFAP2E, CIMIP4, MAST4, HOXC12, FOXL2, OR5M11, WIPF1, KCNK12, SYCP2, SPRY1,
BEND7, DSCAML1, GAS6, PHYHIPL, MARVELD1, TAFA2, ACSS3, GPRC5B, ADAMTS17, ALX3, SCN9A, OR14C36, STEAP2, LIN7A, FSCN1, KLF15, HOXA11-AS, PDK2, TENT5A, OR4C6, CSPG5, NXNL1, LHX1, RHOU, CDR2L,
INSM2, GSX1, TRANK1, FAM217B, CUX1, GPC1, WWC1, CAPZA3, SCYL1, OTUD7A, ACOT9, TLNRD1, EFCAB6, LOX, C2CD4A, PRMT8, SMARCA5, PHOSPHO1, SHISA3, C16orf95, HOXD13, FADS2, RELN, FUT9, KRTAP4-3,
SIX2, CRHR1, RASGRF2, TCEA3, UPK3B, MAF, KCNH8, SPRR2F, ADRA2C, OR5M9, HOXA11, DNAH8, THPO, ZC2HC1C, PCDHA12, C1orf53, MGAT5B, MPDZ, MIR1199, ASTN2, OTOP3, CELSR1, ZIC1, KLHL22, FBLIM1,
NPNT, SLITRK4, XKR4, HCN4, PDPR, PXDC1, TMEM151A, MIR134, KHDRBS2, LOC102723903, PCOLCE2, CDH10, SLC16A14, SOX21, TMEM91, PCDHA10, IFNA4, SLC25A25, H1-0, RNF26, BNC1, SEPTIN5, GRIK1, MAGEL2, MPIG6B,
ITM2C, ATP10A, MSRB3, ATP8B1, FZD2, FZD9, TOX3, SHE, BEND4, IGSF9B, EMX2, FOXF2, PDZRN4, KCNG3, HTR2C, OGFRL1, DEFB129, VEGFC, NKAIN2, SLC7A10, MAGEB1, GDF7, C16orf89, IKZF1, PPT2,
HROB, ZNF354A, GPR158, HMCES, ASPNAT, ZBTB7C, SLC30A1, CGNL1, GUCY1A2, NPAS2, LOC101928991, ZNF516, ASB18, HES7, SEMA3E, MYH10, P3H3, AMY2B, OR5L2, PPP1R9A, SALL4, CDH7, SOX17, EYA4, GPR180,
KCND2, HEY1, STC2, HSPA2, MAPK8IP1, GJB5, KCNQ2, SNCA, SPOCK2, NNAT, ACSL5, NKX2-3, NBEA, EXT1, CCDC187, PCDHA9, ERBB2, HNRNPLL, ANO5, OR8K3, UNC5C, HECW2, EXOC4, PTPN14, FAM181B,
KCNK3, PLCZ1, NCS1, LMX1B, LOXL1, PPP1R36, GPR149, TMC2, GABRB3, HAP1, ADGRE5, MTCL1, SLC22A12, MECOM, FSTL3, KIF2B, OXR1, ATF7IP, TMEM132E, SLITRK3, MEX3B, BRINP1, HSF4, CEP164, PHLDA2,
FBXO46, SH3RF3, SOX13, ECEL1, PLCXD2, CALN1, NFIB, LIPI, TBR1, SLC2A7, CD33, CDC42SE2, GALR2, PLXNA4, TUG1, EDC3, POLR1G, CNKSR2, BARX1, AVPR1A, PEG3, SPRR2D, GPR88, HUS1, FBP2,
MSC, DDX4, BRWD1, RAD21L1, TTLL13, DCAF12L1, MORC2, OR14J1, GPR176, GAREM1, KCNG1, PCDHA11, MEGF9, GRIK3, EFCC1, KLF9, OR5M1, ZCWPW1, BCAN, TMEM205, DDN, TASOR, SGCZ, P4HA2, ALOX12B
